Disease: Brody myopathy
Species: Xenopus laevis
Database: Alliance of Genome Resources disease annotations
Description: A neuromuscular disease is characterized by difficulty relaxing muscles and muscle stiffness following exercise or other strenuous activity and is located in skeletal muscles.
Identifier: DOID:0050692
Synonyms: autosomal recessive Brody myopathy; Brody disease
Parent terms: is a atrophic muscular disease
Evidence codes: IEA electronic annotation

Associated genes (2):
- atp2a1.S (ATPase, Ca++ transporting, cardiac muscle, fast twitch 1 S homeolog): implicated via orthology, IEA based on ATP2A1 (Hsa)
- atp2a1.L (ATPase, Ca++ transporting, cardiac muscle, fast twitch 1 L homeolog): implicated via orthology, IEA based on ATP2A1 (Hsa)
